maple syrup urine disease
Xenopus laevis, Alliance of Genome Resources disease annotations

An organic acidemia that is caused by a deficiency of decarboxylase leading to high concentrations of valine, leucine, isoleucine, and alloisoleucine in the blood, urine, and cerebrospinal fluid and characterized by an odor of maple syrup to the urine, vomiting, hypertonicity, severe mental retardation, seizures, and eventually death unless the condition is treated with dietary measures.

Identifier: DOID:9269
Synonyms: BCKD deficiency; branched chain alpha keto acid dehydrogenase deficiency; Branched Chain Ketoaciduria; Branched-Chain Ketoacidurias; Classical Maple Syrup Urine Disease; Classic Maple Syrup Urine Disease
Parent terms: is a organic acidemia; is a Metabolic Brain Diseases, Inborn; is a amino acid metabolic disorder
Child terms with annotated genes: maple syrup urine disease type IA (2); dihydrolipoamide dehydrogenase deficiency (2); mild variant of maple syrup urine disease (2); maple syrup urine disease type IB (2); maple syrup urine disease type II (2)
Evidence codes: IEA electronic annotation

Associated genes (4):
- bckdha.S (branched chain keto acid dehydrogenase E1, alpha polypeptide S homeolog): implicated via orthology, IEA based on BCKDHA (Hsa)
- bckdha.L (branched chain keto acid dehydrogenase E1, alpha polypeptide L homeolog): implicated via orthology, IEA based on BCKDHA (Hsa)
- bckdhb.L (branched chain keto acid dehydrogenase E1, beta polypeptide L homeolog): implicated via orthology, IEA based on BCKDHB (Hsa)
- bckdhb.S (branched chain keto acid dehydrogenase E1, beta polypeptide S homeolog): implicated via orthology, IEA based on BCKDHB (Hsa)

Further genes annotated to more specific terms (6):
- ppm1k.L (protein phosphatase, Mg2+/Mn2+ dependent 1K L homeolog)
- ppm1k.S (protein phosphatase, Mg2+/Mn2+ dependent 1K S homeolog)
- dbt.S (dihydrolipoamide branched chain transacylase E2 S homeolog)
- dbt.L (dihydrolipoamide branched chain transacylase E2 L homeolog)
- dld.L (dihydrolipoamide dehydrogenase L homeolog)
- dld.S (dihydrolipoamide dehydrogenase S homeolog)
